# FAD transmembrane transport

Organism: Drosophila melanogaster
Source: Gene Ontology annotations
Aspect: biological process
Evidence codes: IEA electronic annotation

The process in which flavin-adenine dinucleotide (FAD) is transported across a membrane. FAD forms the coenzyme of the prosthetic group of various flavoprotein oxidoreductase enzymes, in which it functions as an electron acceptor by being reversibly converted to its reduced form.

Genes annotated directly (2):
- CG8026 (uncharacterized protein): involved in, IEA
- PMP34 (Peroxisomal Membrane Protein 34): involved in, IEA

Identifier: GO:0035350
Synonyms: FAD membrane transport
Parent terms: is a FAD transport; is a nucleotide transmembrane transport
